Focal hyperkinetic seizure
Homo sapiens, Human Phenotype Ontology gene annotations

A focal seizure characterized at onset by predominantly proximal limb or axial muscles producing irregular sequential ballistic movements, such as pedaling, pelvic thrusting, thrashing, rocking movements.

Identifier: HP:0011174
Synonyms: Hyperkinetic seizures; Localised hyperkinetic seizure; Localized hyperkinetic seizure; Partial hyperkinetic seizure; Segmental hyperkinetic seizure
Parent terms: is a Focal motor seizure

Genes with this phenotype in their diseases (7):
- CABP4 (calcium binding protein 4): Sleep-related hypermotor epilepsy (ORPHA:98784, occasional)
- CHRNA2 (cholinergic receptor nicotinic alpha 2 subunit): Sleep-related hypermotor epilepsy (ORPHA:98784, occasional)
- CHRNA4 (cholinergic receptor nicotinic alpha 4 subunit): Sleep-related hypermotor epilepsy (ORPHA:98784, occasional)
- CHRNB2 (cholinergic receptor nicotinic beta 2 subunit): Sleep-related hypermotor epilepsy (ORPHA:98784, occasional)
- CRH (corticotropin releasing hormone): Sleep-related hypermotor epilepsy (ORPHA:98784, occasional)
- DEPDC5 (DEP domain containing 5, GATOR1 subcomplex subunit): Sleep-related hypermotor epilepsy (ORPHA:98784, occasional)
- KCNT1 (potassium sodium-activated channel subfamily T member 1): Sleep-related hypermotor epilepsy (ORPHA:98784, occasional)
